Organism: Homo sapiens
Source: RegNetwork

Targets (2):
RAB2A GORASP2

Regulator: BLZF1 (basic leucine zipper nuclear factor 1)
